Organism: Homo sapiens
Source: Harmonizome dataset CCLE Cell Line Gene CNV Profiles
Set type: cell line
Association: gene-cell line associations by copy number variation of gene across cell lines
Measurement: copy number variation by microarray

High copy number (543):
NOL4, TPGS2, CELF4, SOCS6, CD226, RTTN, MIR4318, MIR302F, GAREM1, TMX3, MEP1B, TTR, RNF125, TRAPPC8, B4GALT6, SLC25A52, RNF138, LYPD6B, RIT2, KC6, WBP11P1, DSEL, DOK6, SYT4, LOC400655,
LOC100505776, ZNF397, ZSCAN30, ZNF271P, ZNF24, ZNF396, DTNA, INO80C, MIR3975, GALNT1, C18ORF21, SLC39A6, ELP2, MIR187, KIAA1328, LINC00305, SERPINB8, SERPINB2, ASXL3, LOC400654, HMSD, SERPINB10, CCDC102B, MIR548AV, DSG1,
DSC3, DSC2, LOC284294, DSG2, DSC1, LOC100652770, DSG4, DSG3, FHOD3, KLHL14, KIF5C, PIK3C3, CADPS, CBLN2, CXADRP2, MOCOS, LOC100131655, ZNF516, LINC00908, LINC01630, COL9A2, ZMPSTE24, TMCO2, MIR5583-2, MIR5583-1,
MAPRE2, LOC339298, MEX3C, LOC729950, MIR122, MIR3591, LOC100505549, AQP4, AQP4-AS1, PCAT18, MIR4319, ARK2N, HAUS1, ATP5F1A, ARK2C, SETBP1, ELOA3DP, ELOA2, ELOA3BP, ELOA3P, KATNAL2, PIAS2, HDHD2, IER3IP1, LOXHD1,
BOD1L2, ONECUT2, ST8SIA3, LINC-ROR, FECH, NARS1, SALL3, SS18, PSMA8, KCTD1, LINC00907, KNSTRN, DISP2, PHGR1, CCDC9B, NFATC1, MRPL42P5, RPUSD2, IVD, CHST14, BAHD1, CDH2, MIR320C2, LOC100505474, NETO1,
GALR1, ZNF236, TXNL1, CFAP53, CXXC1, MBD1, ZBTB7C, MIR4320, SNORD58A, MIR1539, SNORD58C, SNORD58B, RPL17, SKA1, MAPK4, ACAA2, RPL17-C18orf32, C18orf32, SCARNA17, MRO, MYO5B, ME2, LIPG, ELAC1, SMAD2,
MIR4743, MIR4744, SMAD7, DYM, CTIF, MBP, DCC, HRH4, EXO5, ZFP69, RIMS3, ZNF684, SMAP2, ZFP69B, RLF, LOC727924, ZNF521, CDH7, ALPK2, ZNF532, OACYLP, MIR5011, TAF4B, SERPINB7, MIR924HG,
CHST9, NEDD4L, SNORA37, MBD2, STARD6, POLI, C18orf54, CCDC68, RAB27B, DYNAP, MIR4529, TCF4, ESCO1, SNRPD1, PLCB2, MIR320C1, ABHD3, GREB1L, ATP9B, SMIM21, CDH19, ST8SIA5, WDR7, CABYR, PPT1,
NT5C1A, IMPACT, MIB1, MIR133A1, MIR1-2, PTGR3, TSHZ1, C18orf63, FBXO15, TIMM21, HPCAL4, KNL1, PMAIP1, LMAN1, CPLX4, RAX, GRP, SEC11C, MALT1, SERPINB5, CCBE1, CDH20, SERPINB13, SERPINB12, SERPINB4,
RNF152, VPS4B, KDSR, ZCCHC2, TNFRSF11A, PHLPP1, ROCK1, SERPINB11, SLC14A1, RELCH, RAD51-AS1, SLC14A2, CCDC178, MC4R, DIPK1C, CYB5A, C15orf62, RMDN3, DNAJC17, GCHFR, LOC100505817, CAP1, RPRD1A, ZFYVE19, SIGLEC15,
PSTPIP2, EPG5, OSBPL1A, RAD51, OXCT2, BMP8B, PPIE, CABLES1, RBBP8, MIR4741, ZNF407-AS1, CNDP1, CNDP2, ZNF407, PPP1R14D, ANKRD29, NPC1, MFSD2A, BCL2, PIGN, SLC35D4, RIOK3, RMC1, TTC39C, LAMA3,
GATA6, CTAGE1, CCDC32, SPINT1, TRIT1, SERPINB3, MYCL, RNU6-71P, PRR20A, PRR20B, PRR20E, PRR20C, PRR20D, DIAPH3-AS2, DIAPH3-AS1, TDRD3, DIAPH3, MIR3169, ATP8B1, LINC00550, PCDH17, ATXN8OS, CFH, PCDH20, USP17L4,
LINC00348, PCDH9-AS3, PCDH9-AS2, GAS6-DT, GAS6, RAP2A, MIR3665, LINC00331, SCEL, ACOD1, BTF3P11, LINC00446, SLAIN1, SWINGN, LINC00552, GRK1, TMEM255B, GAS6-AS1, EDNRB, ATP4B, CHAMP1, SLITRK1, PCCA-AS1, TMTC4, KLHL1,
FBXL3, CLN5, MYCBP2-AS1, MBNL2, POU4F1, OBI1, TFDP1, RNU6-69P, KCTD12, MYCBP2, RNF113B, MIR3170, NDFIP2-AS1, RBM26-AS1, GGACT, SLITRK6, ZIC5, ZIC2, CTAGE11P, CDC16, UPF3A, SPACA7, UCHL3, PCCA, SOX1,
LINC00381, LINC00333, GRTP1, LAMP1, LINC00347, CUL4A, DCUN1D2, SLC9D1, LMO7DN, RBM26, IPO5, LINC00359, TMPRSS11E, MIR2681, MIR4705, NDFIP2, SMAD4, TUBGCP3, GPR183, NALCN-AS1, GPR18, SLC15A1, STK24, ARGLU1-DT, LINC00443,
EFNB2, ARGLU1, ITGBL1, TSPY8, TSPY1, FAM197Y2, FAM197Y5, OXGR1, SPRY2, TSPY3, TSPY4, GYG2P1, BCAT1, USP9Y, LINC00351, DDX3Y, LMO7, ABHD13, UTY, METTL21C, TPP2, TEX29, MCF2L-AS1, ATP11AUN, ADPRHL1,
BIVM-ERCC5, METTL21EP, ERCC5, FGF14-AS2, FGF14-IT1, LINC00353, MIR4306, LINC00460, FKSG29, UBAC2-AS1, MIR623, OBI1-AS1, UBAC2, DAOA, DAOA-AS1, LINC00343, TMSB4Y, TBC1D4, PROZ, F7, F10, DACH1, ARHGEF7, PCID2, DOCK9,
LIG4, RABL2B, BIVM, NLGN4Y, NLGN4Y-AS1, LRTM3, TEX30, POGLUT2, PRKY, MZT1, SLC10A2, CLDN10-AS1, DZIP1, ANKRD10, PRECSIT, TTTY20, CLDN10, ING1, TTTY15, MIR548AS, DIS3, BORA, HS6ST3, OR7E156P, GPR180,
CLYBL, COMMD6, AMELY, UGGT2, FARP1, TBL1Y, MYO16-AS1, RASA3, RNU6-53P, LINC00433, TTTY16, TTTY12, BIRC6, DCT, TGDS, NAXD, RBMY1A3P, CARS2, SOX21, DNAJC3, GPC6-AS2, TTTY11, KLF12, TNFSF13B, TTTY18,
PIBF1, TTTY19, RBMY3AP, USP17L1, RAB20, MYO16, COL4A1, LINC00559, NALCN, ABCC4, IRS2, RPL23AP82, PCDH11Y, SLITRK5, MIR4500, COL4A2-AS1, MIR4500HG, COL4A2, ACR, LCE1E, TM9SF2, NALF1, MIOX, ADM2, SBF1,
LMF2, NCAPH2, ARSA, PPP6R2, GPC5-AS1, MIR622, FGF14, TGIF2LY, DENND6B, SHANK3, SCO2, HDAC10, MAPK11, MAPK12, PLXNB2, CHKB-CPT1B, CPT1B, ZNF705G, KLF5, PCDH9, TYMP, CHKB-DT, CHKB, SYCE3, KLHDC7B,
PTPN4, MAPK8IP2, CFAP221, TMEM177, LINC00410, TUBGCP6, XGY2, SRY, ZFY, RPS4Y1, LINC00278, UGT2B15, SELENOO, MIR3667HG, MIR4303, LINC00379, TRABD, PANX2

Low copy number (1689):
GPR143, SNX32, PPIP5K1, SGCG, AIFM2, FOXI1, LIPK, PRKCB, KAT6B, TCERG1L, DPY19L2, CRB1, GNG2, ALOX5AP, ARHGEF35, HUNK, TPPP, KRTAP9-8, CKMT1B, SH2D4B, CIMAP2, SEMA5A, ADK, KRABD4, CUBN,
TAF7, PCDHB2, PCDHB4, SLC25A2, FCHSD1, HDAC3, LOC100505658, RELL2, ARAP3, IK, DND1, MIR3655, PCDHGB8P, WDR55, NDUFA2, PCDHB17P, PCDHB1, PCDHB5, CD14, TMCO6, PCDHB6, HARS1, PCDHB18P, HARS2, PCDHB19P,
ZMAT2, PCDHB14, PCDHB15, VTRNA1-3, VTRNA1-1, EIF4EBP3, APBB3, SLC35A4, SRA1, SLC4A9, HBEGF, ADRB2, SH3TC2, C5orf46, SCGB3A2, SPINK14, SPINK7, SPINK6, FBXO38, HTR4, PPP2R2B-IT1, TCERG1, GPR151, TNFAIP8, CD74,
TCOF1, RPS14, ARSI, CDX1, CAMK2A, CDC23, KIF20A, REEP2, WNT8A, FAM53C, ETF1, SNORD63, HSPA9, IGIP, PURA, LARS1, ECSCR, SNORA74A, SNHG4, MYOZ3, RBM22, RBM27, MZB1, SLC23A1, PROB1,
SPATA24, SMIM3, ZNF300, GPX3, ZNF300P1, IRGM, AFAP1L1, MIR143, MIR145, IL17B, HMGXB3, TIGD6, SLC26A2, PDE6A, NDFIP1, SPRY4, GNPDA1, RNF14, MFAP3, SLC36A2, CCDC69, GM2A, TNIP1, DTHD1, NPY4R,
MIR548Q, HAND1, SAP30L, MIR3141, LRRTM3, HMHB1, PCDH1, LOC729080, PCDHB3, PCDHB7, PCDHAC1, PCDHA12, PCDHA13, PCDHAC2, VTRNA1-2, PCDHB8, PCDHB16, ANKHD1-EIF4EBP3, ANKHD1, DCTN4, TPM1, LOC285629, RNF145, UBLCP1, ZBED8,
SLU7, MIR3142, PTTG1, C1QTNF2, MIR146A, ADRA1B, FABP6, MIR5197, YIPF5, HAVCR1, HAVCR2, TIMD4, PPP1R2B, LSM11, GARIN3, MED7, THG1L, CLINT1, C5orf52, JAKMIP2, SPINK1, KCTD16, SLC6A7, BRD8, EGR1,
GFRA3, NME5, CDC25C, STING1, CYSTM1, SYNPO, GRXCR2, KDM3B, DNAJC18, FAM13B, MYOT, PKD2L2, NPY6RP, HNRNPA0, CNOT8, PRELID2, ARHGEF37, GRPEL2, CSNK1A1, PCYOX1L, PCDH12, GABRA6, NIPAL4, MATR3, GEMIN5,
KIF4B, PAIP2, MRPL22, SLC36A1, ATOX1, FAM114A2, PCDHB9, PCDHB10, CREBBP, OR2K2, DIAPH1, PCDHB13, PCDHB12, PCDHB11, PFDN1, LOC644669, ARHGAP26-AS1, LOC285626, IL12B, CCNJL, TTC1, C2CD4B, C2CD4A, FNDC9, SOX30,
SPINK9, STK32A, JAKMIP2-AS1, FER1L6, KLHL3, MIR874, CXXC5, FAXDC2, DELE1, GABRB2, NUDCD2, CCNG1, G3BP1, SPARC, CYFIP2, FRRS1L, ACTL7B, ACTL7A, MIR32, TMEM245, ABITRAM, TXN, KRTAP9-3, TXNDC8, C5orf58,
LINC01366, PLAC9, TMEM254, PWWP2A, MIR3912, LOC285627, MGC15885, MIR190A, VPS13C, ITK, NDST1, RARS1, MIR103A1, MIR103B1, FBLL1, PANK3, NRG2, PLAC8L1, CBY3, MIR378E, SPATA31J1, CARMN, PDGFRB, CSF1R, PPARGC1B,
HMMR, MAT2B, SPDL1, GABRA1, ELP1, GABRG2, NR3C1, LOC643542, COL24A1, MBL1P, KCNMB1, NPM1, FGF18, DYDC2, DYDC1, DPYSL3, SPINK5, MAPK9, TBC1D9B, SCGB3A1, LTC4S, MIR1229, MGAT4B, MAML1, CANX,
CNOT6, MIR340, MIR218-2, MRLN, ZNF33B, LINC00839, CTNNAL1, RUFY1, MIR4634, DRD1, SFXN1, MIR5100, BMS1, TMEM26, FAM133CP, ECPAS, PTPN3, CISD1, LINC01553, HNRNPH1, FGF12, SMAD5-AS1, LOC389332, VTRNA2-1, SMAD5,
RTKN2, CXCL14, DCANP1, TIFAB, MACROH2A1, LINC02900, STRC, NHP2, RMND5B, GMCL2, N4BP3, FAM153CP, MUSK, PROP1, ATP10B, CDHR2, GPRIN1, RNF44, ARL10, KIAA1191, SNCB, MIR4281, HIGD2A, NOP16, LOC100507387,
PCDHGC3, PCDHGC4, PCDHGC5, MSX2, RPL26L1, LOC100268168, DUSP1, EGR2, ADO, TLX3, SPINK13, PRXL2A, CDK1, SQSTM1, MRNIP, FLT4, RANBP17, RNF130, ZNF454, ZWINT, ZNF879, ZNF354C, DBN1, PFN3, F12,
PRR7, FAM193B, TMED9, B4GALT7, PDLIM7, DDX41, DOK3, LRRTM2, SH3RF2, GRK6, PRR7-AS1, UBE2D2, ZNF37BP, CPEB4, MIR3924, C5orf24, CAMLG, DDX46, SEC24A, XTBD1, SAR1B, CABCOCO1, TSPAN14, SNORA74B, CREBRF,
NKX2-5, WWC1, BOD1, OR2Y1, TFAM, TGFBI, IL9, LECT2, SLC25A48, ZNF239, ZNF32-AS3, ZNF32-AS2, ZNF32-AS1, ZNF485, ZNF32, PITX1, NEUROG1, ZNF487, CSGALNACT2, ZFAND4, NMUR2, LINC00847, HEIH, MGAT1, ZFP62,
FAF2, CLTB, SIMC1, NRBF2, SFTPD, GABRP, EBF1, SAP30L-AS1, ADAM19, ATP6V0E1, AACSP1, SLC34A1, FGFR4, MIR3661, NSG2, C5orf47, LARP1, GRIA1, LOC100130539, IFIT5, ANKRD30BP3, CXCL12, MIR3156-1, RSU1P2, FLJ16171,
BTNL9, ZNF22-AS1, DEPP1, ZNF22, EIF4E1B, OR13A1, LINC00857, FXYD4, CATSPER3, MIR4461, TXNDC15, PCBD2, SGCD, UBE2B, CDKL3, SKP1, CPLX2, BNIP1, PHYHIPL, FBXW11, FLJ37201, LINC00865, KIF20B, STC2, LOC285593,
UBE2D1, IPMK, MIR585, ANXA2P3, GLRA1, LOC340074, LINC00619, HNRNPA3P1, TCF7, HNRNPAB, PHYKPL, ABLIM3, LCP2, CBR3-AS1, NSUN6, LOC643201, MTRNR2L5, LPAR1, NEURL1B, ERGIC1, TLN2, GFPT2, DKK1, CLK4, ZNF354A,
ZNF354B, ZFP2, RGS14, MXD3, PRELID1, RAB24, LMAN2, LOC202181, MBL2, ZNF346, SIL1, MIR4638, TMEM72, LINC00841, MIR107, SLC16A12, RASSF4, PANK1, UIMC1, TRPC7, TRIM41, SLC36A3, ARHGAP26, RHOBTB1, HK3,
TMEM254-AS1, PCDHGA8, PCDHGA2, PCDHGA3, PCDHGA1, PCDHGA6, PCDHGA7, PCDHGA4, PCDHGA5, PCDHGB2, PCDHGB1, PCDHGB7, PCDHGB6, PCDHGB5, PCDHGB4, PCDHGA11, PCDHGA12, PCDHGB3, PCDHGA10, PCDHGA9, THOC3, EFCAB9, UBTD2, SH3PXD2B, MAT1A,
OR2V1, PRKG1-AS1, GRM6, A1CF, PPP2CA, ADAMTS2, TRIM52, ASAH2B, TSPAN17, IFIT1, IFIT1B, PBLD, HNRNPH3, SUPV3L1, SRGN, VPS26A, HNRNPF, HERC4, DNAJC12, SIRT1, ATOH7, JADE2, REEP3, FAM13C, SNORD98,
CCAR1, TACR2, NEUROG3, FAM241B, DDX21, FBXL21P, KIFBP, CTNNA3, DDX50, IFIT3, UNC5A, PARGP1, TRIM7, ZNF92, SLC16A9, IFIT2, DNA2, SLC25A16, HK1, C5orf15, FAM170A, ALOX5, TET1, NCOA4, DLG5-AS1,
ANXA6, BICC1, COMTD1, VDAC2, SAMD8, RPS24, POLR3A, MACROH2A2, MSMB, AGAP7P, MIR4460, LOC100505841, LOX, SRFBP1, PDLIM4, MIR3936, SLC22A4, IL3, OR2V2, PARG, CCDC6, P4HA2, TYSND1, SAR1A, MYPN,
OGDHL, C10orf53, JMJD1C-AS1, HSPA4, ZCCHC10, SOWAHA, UQCRQ, GDF9, SHROOM1, LEAP2, IL4, CCNI2, IL13, SEPTIN8, FGF1, VDAC1, MIR1289-2, RASGEF1C, CFAP58, DUSP13B, LINC00856, C9orf152, MIR4482, GSTO1, MIR609,
MIR936, COL17A1, SFR1, SLK, MIR4633, ISOC1, NDUFB8, HIF1AN, WNT8B, MIR4679-1, MIR4679-2, SLF2, KAZALD1, TWNK, MRPL43, SFXN3, MIR608, PDZD7, LZTS2, SEMA4G, DMBT1, ZNF474, FTMT, GALNT10, MIR3936HG,
MINAR2, ARID5B, DMBT1L1, CSF2, SYT15, C10orf88, FAM24A, GPRIN2, FAM24B, LOC399815, ACSL6, SEC31B, NPFFR1, TMEM72-AS1, LINC00840, RUFY2, AFF4, IL5, KIF3A, RAD50, SPMIP5, PNLIP, SVEP1, PNLIPRP1, PNLIPRP2,
PNLIPRP3, CCDC172, VAX1, MIR3663, TMED7, TICAM2, TMED7-TICAM2, CDO1, ATG12, ZNF503-AS1, MIR548F3, ARL14EPL, LINC00992, MIR1296, MIR3941, PLEKHA1, ARMS2, NSMCE4A, ATE1, DUSP29, PPIF, CFAP43, INA, PCGF6, EMX2,
SNORA12, CHUK, BLOC1S2, NAP1L2, NAP1L6P, PABPC1L2B, PABPC1L2A, CWF19L1, OLMALINC, SCD, FAM226A, FAM226B, MIR3199-1, MIR3199-2, EMX2OS, PITPNB, TTC28-AS1, SLC27A6, STN1, IKZF5, PSTK, OGA, POLL, FGF8, KCNIP2-AS1,
KCNIP2, FBXW4, NPM3, DPCD, MIR3158-1, MIR3158-2, HPS6, C10orf120, PGBD3, DRGX, SLC18A3, MIR4294, RPL13AP5, C10orf71, LRRC18, CUZD1, FAM24B-CUZD1, TMEM273, FAM170B, PPA1, VSTM4, MAPK8, PRF1, NODAL, EIF4EBP2,
LBX1-AS1, LBX1, TLX1NB, TLX1, LOC100288069, FAM204A, NANOS1, PRLHR, NSD1, TIAL1, BAG3, INPP5F, MIR4682, MCMBP, CCDC112, PGGT1B, TRIM36, MYOZ1, MRPS16, DNAJC9, PLA2G12B, OIT3, P4HA1, ECD, NUDT13,
FAM149B1, FEM1C, IRF1, MIR2110, HSD17B4, TDRD1, ADRB1, MIR4483, PLEKHS1, DCLRE1A, NHLRC2, ADRA2A, CASP7, ENO4, HSPA12A, RPL13AP6, ZNF503-AS2, ZNF503, MIR4680, BBIP1, PDCD4-AS1, AP3S1, SMNDC1, PDZD8, LVRN,
BTBD16, TSPAN15, ADD3-AS1, NT5C2, SEMA6A, DLG5, GPAM, ERLIN1, NKX2-3, SLC25A28, CUTC, CALHM3, NEURL1, TAF5, RPEL1, MOCS2, LOC257396, MIR1307, ATP5MK, GRAMD2B, XIST, CDX4, CHIC1, TSIX, MAP2K4P1,
PKD2L1, LINC00869, CTNNA1, ADD3, FAS-AS1, FAS, EPB41L4B, BUB3, HMX2, SNORA19, ZNF511, TUBGCP2, SPRN, CALY, MIR3944, FUOM, PRAP1, ECHS1, ERCC6, FAM170B-AS1, DNAJC9-AS1, PALD1, MIR4676, BTRC, PRDX3,
RAB11FIP2, HKDC1, SEC23IP, SYNPO2L, MSS51, USP54, PHKA1, SLC25A46, LINC00960, FRG2C, SH3PXD2A-AS1, INSYN2B, PLAU, C10orf55, ZDHHC6, PALM2AKAP2, TRUB1, HABP2, SHTN1, KCNK18, FHIP2A, MIR1324, VWA2, PDE4DIP, TEX36-AS1,
TACC2, SMC3, DUSP5, GOT1, CNNM1, ENTPD7, COX15, XPNPEP1, TMEM232, MIR1287, MIR4685, HPS1, R3HCC1L, AS3MT, ACTR1A, CYP17A1, LINC01168, LIPN, SLC22A5, CPN1, DNMBP-AS1, SNORD96A, SLC35G1, PIPSL, FNIP1,
SNCAIP-AS3, SNCAIP, PRR16, ZNF365, PHAX, OAT, ALDH7A1, MIR374A, MIR374B, MIR421, MIR374C, ZCCHC13, MIR545, FTX, RLIM, ABRAXAS2, UPRT, NKX6-2, EPB41L4A-AS1, SNORA13, EIF3A, PAX2, AGAP5, EPB41L4A-AS2, GPR26,
HINT1, LYRM7, STARD4, ANKRD22, ACTA2, PDCD4, TSLP, LOC100288974, STAMBPL1, MIR146B, NOLC1, PPRC1, ELOVL3, LDB1, ADAMTS19, PITX3, ADAM8, ZSWIM8-AS1, NDST2, SCART1, WDFY4, LINC01164, BNIP3, PPP2R2D, ANXA11,
CFAP70, CYP2C8, DNAJB12, DDIT4, SFXN4, MIR4681, DENND10, CACUL1, HRH2, LINC02870, PWWP2B, SHOC2, FLJ37035, TEX36, MMP21, LOC283038, EDRF1, PLCE1-AS1, WDR11, C5orf63, PRRC1, SPMIP10, MARCHF5, MARK2P9, PBDC1,
GFRA1, NRAP, HHEX, CARINH, CYP26A1, DTWD2, GDF10, PYROXD2, FRA10AC1, ACSM6, LIPM, CYP26C1, SUFU, BORCS7-ASMT, BORCS7, CEP55, CNNM2, ADGRA1, UROS, MIR4484, BCCIP, LRRC27, MCU, ABCC2, CEP120,
NKX1-2, STOX1, ACADSB, SLC16A2, JPX, EEF1AKMT2, FAM53B, TBC1D12, NREP-AS1, ZRANB1, MIR4296, CHST15, HMX3, C10orf95-AS1, C10orf95, CUEDC2, NFKB2, PSD, FBXL15, SLC68A1, TSSK1B, YTHDC2, ARMH3, ZMIZ1-AS1, SLC18A2,
CAMK2G, LCOR, SNX2, MICU1, ANAPC16, ENTPD1, CC2D2B, BLNK, ANXA7, PPP3CB, POFUT4, CHCHD1, ZSWIM8, NOC3L, LOC100132741, LINC00891, FBN2, UNC5B-AS1, BTAF1, FGFBP3, TNKS2, NUDT9P1, PPP1R3C, CPEB3, SLC29A3,
WDR11-DT, RASGEF1A, ACSL5, CTXN3, MARCHF3, SLC12A2-DT, SLC12A2, MAGEE1, MIR384, MAGEE2, TTC3P1, ANKRD20A5P, VSIR, GDF2, UBTD1, ANKRD2, C10orf62, CRTAC1, MARVELD1, GOLGA7B, EXOC6, ARL3, SFXN2, DAZL, KCNIP1,
DPH3, OXNAD1, DHX32, TCTN3, DNMBP, HELLS, MIR4295, LGI1, NAPG, VAPA, PPIC, PRDM6, TECTB, NEXMIF, CAMK4, NREP, MAGT1, PGK1, CYSLTR1, PGAM4, COX7B, TAF9B, ABTB3, CIDEA, DCP2,
FRAT1, FRAT2, CCNJ, MIR3157, ZNF518A, CEP76, PTPN2, PSMG2, AFG3L2, PCGF5, TUBB6, MIR3156-2, OPALIN, DNTT, AP3M1, VENTX, MIR202, KNDC1, UTF1, CHMP1B, CITED1, RPS4X, OGT, TAF1, INGX,
CSTF2T, SAMTOR, TWSG1, RALBP1, ZCCHC24, HECTD2, NDUFV2, CXADRP3, RPP30, FSTL4, PSAP, CYP4F35P, ANKRD1, SEC24C, GLUD1P3, BMS1P4, SORBS1, FGF16, ZDHHC16, HOGA1, MORN4, EXOSC1, PGAM1, PI4K2A, AVPI1,
CYP2C19, MIR3714, TRIM8, DPYSL4, PLCL2, TXNDC2, WDR36, CSNK1G3, GSTO2, SNORD95, RAB12, NUTM2D, CPXM2, GBF1, PAOX, MIR4526, CHSY3, CHST3, SLIT1-AS1, CYP2C9, SPOCK1, SEH1L, ASCC1, SPOCK2, ADCYAP1,
POTEC, PRELID3A, TYMS, CLUL1, TYMSOS, KCNN2, SPIRE1, CETN1, LINC00470, MIR563, MPPE1, TM9SF3, FAM245A, CYP2C18, PIN4, ERCC6L, GCNA, CXCR3, RPS26P11, RAPGEF6, MIR605, CCDC186, MED18, PPP4R1, LINC00502,
MMS19, AFAP1L2, CDC42SE2, MIR5190, FGFR2, SESN2, ZNF488, LDLRAD4-AS1, FGD5-AS1, MRPS25, SFRP5, ZFYVE27, PDLIM1, COL13A1, WBP1L, FFAR4, RBP4, VCL, ALDH18A1, USP14, THOC1, NDC80, SGPL1, PCBD1, ZDHHC15,
GDPD2, ARR3, KIF4A, PDZD11, RAB41, ABCB7, NPS, RACK1, PDE6C, MIR429, MIR200A, MIR200B, ATP7A, RTL3, LOC100192426, ARHGAP19, C1QTNF12, B3GALT6, SHLD2P3, FAT2, METTL4, FNDC10, MIB2, CLRN3, CEP192,
LRRC30, YES1, CACNB2, INSYN2A, MIR4270, CPTP, TAS1R3, DVL1, INTS11, MXRA8, PUSL1, LINC01342, OXSM, LINC00692, FLJ44635, NONO, ITGB1BP2, GJB1, ZMYM3, HDAC8, DLG3, NGLY1, SCNN1D, HECTD2-AS1, CH25H,
ACAP3, GNAL, ZNF519, ANKRD12, MC5R, MC2R, MEGF10, METTL6, SH3BP5-AS1, COL6A4P1, CAPN7, TIMP4, EOMES, PHACTR4, KLHL17, HES4, PLEKHN1, PERM1, ISG15, NOC2L, SAMD11, TENT5D, NR2C2, ANKRD28, RRP12,
CBX3P2, SNX24, SGO1-AS1, SGO1, PP2D1, P2RY4, AWAT1, FOXI2, AGAP6, MTCL1, VENTXP7, LINC01278, HTR7, LPAR4, TNFRSF18, LINC00668, TTLL10, UBE2J2, SATB1, SSU72, LRRC20, ATAD3A, TMEM240, COLQ, SUSD5,
RGS10, LRRC3B, ARHGAP28, HACL1, LOC148413, MRPL20, CCNL2, AURKAIP1, VWA1, ANKRD65, TMEM278, NR1D2, LINC00691, TOP2B, MIR4442, FOXO4, SNX12, IL2RG, CXorf65, SLC7A3, CTSLP2, SMCHD1, PIK3AP1, APCDD1, POU1F1,
CHMP2B, LMNB1, MIR4795, AZI2, DOCK2, CMC1, ZC4H2, EAF1, MKI67, LOC100130417, KIF11, LIPA, ABLIM1, RBSN, FGD5, MIR128-2, MYL12B, MIR548M, P2RY10, MIR4328, ROCK1P1, IGBP1, LINC00526, SH3BGRL, RAB5A,
LHPP, EIF5AL1, IDE, HNRNPA1P33, PDCD6IP, SPIN4, ATRX, MIR1468, AMER1, ASB12, UBP1, TAMM41, PRSS45P, MIMS1, MIR4791, SDF4, TNFRSF4, TCF7L2, EPM2AIP1, TBATA, TMPPE, FBXL2, MKRN2OS, GPD1L, TSEN2,
FANK1, BTD, DCLK3, ATAD3C, ATAD3B, THRB-AS1, MIR4792, HTR1F, NLGN3, MED12, RTL5, TEX11, MIR885, LOC727896, LPIN2, UNC5B, EPB41L4A, MIR3976, LAS1L, FRMD8P1, TMEM200C, MIR346, CCDC174, GRIP2, RPL32,
SNORA7A, TMEM40, SH3BP5, RBM20, VGLL3, DLGAP1-AS1, LOXL4, DMXL1, ADAMTS14, RFTN1, JMJD1C, FAM41C, MIR4317, JAKMIP3, STK32C, AKAIN1, C10orf105, LINC00667, ZNF608, EFHB, DLGAP1-AS3, LOC339862, TMEM52, CALML6, ANKRD30B,
MYL12A, GUCY2GP, MTMR8, LINC00858, GHITM, GPR15LG, LRIT2, LRIT1, CDHR1, RNMT, MKRN2, LSM3, XPC, DYNC1LI1, CMTM6, CRTAP, ANK3, ZNF860, PTPRE, BRK1, FANCD2OS, LOC401052, CIDECP1, EMC3, FANCD2,
TRANK1, TADA3, ARPC4, CIDEC, PRRT3-AS1, CRELD1, BRPF1, OGG1, CAMK1, JAGN1, PRRT3, CPNE9, IL17RE, VHL, HDAC11, GHRLOS, GHRL, LINC00852, VTI1A, HTRA1, SGMS1, WAPL, ZC3H12B, FAM194C, NEK10,
NKIRAS1, RPL15, BRWD3, HMGN5, MYOM1, ZBTB14, CHCHD4, TGIF1, C10orf90, ZNF654, C3orf38, KAT2B, ITM2A, GPR174, STK10, MIR4297, CTAGE7P, GLRX3, CCR4, EFNB1, YIPF6, NALF2, CAV3, DLGAP1-AS5, GNB1,
STARD4-AS1, RET, MIR4273, FRG2B, CMTM8, APRG1, CNOT10, STT3B, FRMPD2, CCSER2, MICU2, PRR34-AS1, PRR34, LINC00899, LOC730668, RPUSD3, IL17RC, MTMR14, FAM153B, LHFPL4, CASC2, SLC4A7, SEC13, NUP210, EMILIN2,
LINC00606, EDA2R, CAND2, UBE2E1, KCNH8, FGD5P1, MYOF, CCK, EBF3, C10orf143, STARD8, PJA1, SLC22A13, OXSR1, GABRD, SKI, SKA3, MRPL57, SAP18, SH3PXD2A, INPP5A, ZDHHC20, SLC6A1-AS1, HRH1, WNT7A,
HES5, PLCH2, RGR, EIF1B, MIR4678, ACVR2B-AS1, TIMM23, NADK, SLC46A3, PLPP4, CGGBP1, POMP, RBP3, FAAP20, GOLGA4, SNORA6, SNORA62, RPSA, CSRNP1, CCR8, XIRP1, MOBP, OSBPL10-AS1, EPB41L3, PIEZO2,
WDR48, MIR3619, STAC, ARPC4-TTLL3, TTLL3, GORASP1, TMEM43, LINC00421, BASP1P1, TATDN2, TPTE2, AR, GRID1-AS1, MIR223, OPN4, MIR26A1, ZCWPW2, ZMYM5, MYD88, RAB31, PLCD1, VILL, PRSS3P2, LINC00620, RAD18,
TPRXL, MIR676, TBX22, TRIM71, LINC00693, SSUH2, MTUS2-AS1, PAN3-AS1, LINC00544, APC, UBL3, ACVR2B, LINC00297, LINC00426, ARHGEF9, MINPP1, RPL14, ZNF620, ZNF621, ZNF619, GJB2, GJB6, LAMA1, HIGD1A, TTC21A,
REEP5, MLH1, LRRFIP2, SLC25A38, LINC00312, MIR5688, CYP8B1, KRABD1, TLL2, SS18L2, FAM25A, ZBTB47, NKTR, ACKR2

Gene list: NCIH1963
disease: carcinoma; small cell lung cancer (Cell Line Ontology, CLO_0008034)
